Organism: Saccharomyces cerevisiae S288C
Source: Saccharomyces Genome Database phenotype annotations

Genes whose perturbation gives this phenotype (83):
- RPC37 (DNA-directed RNA polymerase III subunit C37): null, heterozygous diploid, systematic mutation set PMID:14718172
- TYW3 (tRNA methyltransferase TYW3): null, heterozygous diploid, systematic mutation set PMID:14718172
- MET32 (Met32p): null, heterozygous diploid, systematic mutation set PMID:14718172
- PAC10 (tubulin-binding prefolding complex subunit PAC10): null, heterozygous diploid, systematic mutation set PMID:14718172
- ROM1 (Rho family guanine nucleotide exchange factor ROM1): null, heterozygous diploid, systematic mutation set PMID:14718172
- YGR190C: null, heterozygous diploid, systematic mutation set PMID:14718172
- AAD6 (pseudo): null, heterozygous diploid, systematic mutation set PMID:14718172
- RSF1 (Rsf1p): null, heterozygous diploid, systematic mutation set PMID:14718172
- NOP13 (Nop13p): null, heterozygous diploid, systematic mutation set PMID:14718172
- MRX16 (Mrx16p): null, heterozygous diploid, systematic mutation set PMID:14718172
- GFA1 (glutamine--fructose-6-phosphate transaminase (isomerizing) GFA1): null, heterozygous diploid, systematic mutation set PMID:14718172
- RSN1 (Rsn1p): null, heterozygous diploid, systematic mutation set PMID:14718172
- GEP7 (Gep7p): null, heterozygous diploid, systematic mutation set PMID:14718172
- YLR124W: null, heterozygous diploid, systematic mutation set PMID:14718172
- YIP4 (Yip4p): null, heterozygous diploid, systematic mutation set PMID:14718172
- LIF1 (Lif1p): null, heterozygous diploid, systematic mutation set PMID:14718172
- THS1 (threonine--tRNA ligase THS1): null, heterozygous diploid, systematic mutation set PMID:14718172
- SWI1 (Swi1p): null, heterozygous diploid, systematic mutation set PMID:14718172
- RPB2 (DNA-directed RNA polymerase II core subunit RPB2): null, heterozygous diploid, systematic mutation set PMID:14718172
- RPL21B (60S ribosomal protein eL21 RPL21B): null, heterozygous diploid, systematic mutation set PMID:14718172
- YOR218C: null, heterozygous diploid, systematic mutation set PMID:14718172
- SHY1 (cytochrome oxidase assembly protein SHY1): null, heterozygous diploid, systematic mutation set PMID:14718172
- AFG1 (Afg1p): null, heterozygous diploid, systematic mutation set PMID:14718172
- CSM4 (Csm4p): null, heterozygous diploid, systematic mutation set PMID:14718172
- LSM2 (Sm-like protein LSM2): null, heterozygous diploid, systematic mutation set PMID:14718172
- SSD1 (mRNA-binding translational repressor SSD1): null, heterozygous diploid, systematic mutation set PMID:14718172
- YEA4 (Yea4p): null, heterozygous diploid, systematic mutation set PMID:14718172
- HIP1 (histidine permease): null, heterozygous diploid, systematic mutation set PMID:14718172
- AVT2 (Avt2p): null, heterozygous diploid, systematic mutation set PMID:14718172
- CDC12 (septin CDC12): null, heterozygous diploid, systematic mutation set PMID:14718172
- IRC20 (E3 ubiquitin-protein ligase IRC20): null, heterozygous diploid, systematic mutation set PMID:14718172
- GCV2 (glycine decarboxylase subunit P): null, heterozygous diploid, systematic mutation set PMID:14718172
- SWA2 (auxilin-like protein SWA2): null, heterozygous diploid, systematic mutation set PMID:14718172
- COX20 (Cox20p): null, heterozygous diploid, systematic mutation set PMID:14718172
- NSR1 (Nsr1p): null, heterozygous diploid, systematic mutation set PMID:14718172
- RPB11 (DNA-directed RNA polymerase II core subunit RPB11): null, heterozygous diploid, systematic mutation set PMID:14718172
- YET2 (Yet2p): null, heterozygous diploid, systematic mutation set PMID:14718172
- ECM38 (gamma-glutamyltransferase): null, heterozygous diploid, systematic mutation set PMID:14718172
- ATG40 (Atg40p): null, heterozygous diploid, systematic mutation set PMID:14718172
- TFA2 (transcription factor TFIIE subunit TFA2): null, heterozygous diploid, systematic mutation set PMID:14718172
- FMP42 (Fmp42p): null, heterozygous diploid, systematic mutation set PMID:14718172
- GFD2 (Gfd2p): null, heterozygous diploid, systematic mutation set PMID:14718172
- CTH1 (putative mRNA-binding protein CTH1): null, heterozygous diploid, systematic mutation set PMID:14718172
- FCF1 (rRNA-processing protein FCF1): null, heterozygous diploid, systematic mutation set PMID:14718172
- PIB1 (phosphatidylinositol-3-phosphate-binding ubiquitin-protein ligase): null, heterozygous diploid, systematic mutation set PMID:14718172
- BNI1 (formin BNI1): null, heterozygous diploid, systematic mutation set PMID:14718172
- CUR1 (Cur1p): null, heterozygous diploid, systematic mutation set PMID:14718172
- YLH47 (Ylh47p): null, heterozygous diploid, systematic mutation set PMID:14718172
- YMR304C-A: null, heterozygous diploid, systematic mutation set PMID:14718172
- YEA6 (NAD+ transporter): null, heterozygous diploid, systematic mutation set PMID:14718172
- RPL26B (60S ribosomal protein uL24 RPL26B): null, heterozygous diploid, systematic mutation set PMID:14718172
- AQY3 (Aqy3p): null, heterozygous diploid, systematic mutation set PMID:14718172
- RQC1 (Rqc1p): null, heterozygous diploid, systematic mutation set PMID:14718172
- MF(ALPHA)2 (Mf(Alpha)2p): null, heterozygous diploid, systematic mutation set PMID:14718172
- MRX8 (translation initiation/elongation factor MRX8): null, heterozygous diploid, systematic mutation set PMID:14718172
- BUD32 (serine/threonine protein kinase BUD32): null, heterozygous diploid, systematic mutation set PMID:14718172
- YGR122W (uncharacterized protein): null, heterozygous diploid, systematic mutation set PMID:14718172
- YOR365C (putative flavin adenine dinucleotide transporter): null, heterozygous diploid, systematic mutation set PMID:14718172
- YPL199C (Smr domain-containing protein): null, heterozygous diploid, systematic mutation set PMID:14718172
- RPB3 (DNA-directed RNA polymerase II core subunit RPB3): null, heterozygous diploid, systematic mutation set PMID:14718172
- RPL32 (60S ribosomal protein eL32 RPL32): null, heterozygous diploid, systematic mutation set PMID:14718172
- SSL1 (TFIIH/NER complex subunit SSL1): null, heterozygous diploid, systematic mutation set PMID:14718172
- SNC2 (SNAP receptor SNC2): null, heterozygous diploid, systematic mutation set PMID:14718172
- MMS2 (E2 ubiquitin-conjugating protein MMS2): null, heterozygous diploid, systematic mutation set PMID:14718172
- AFR1 (Afr1p): null, heterozygous diploid, systematic mutation set PMID:14718172
- KAR3 (Kar3p): null, heterozygous diploid, systematic mutation set PMID:14718172
- GPP2 (glycerol-1-phosphatase GPP2): null, heterozygous diploid, systematic mutation set PMID:14718172
- MCM2 (MCM DNA helicase complex subunit MCM2): null, heterozygous diploid, systematic mutation set PMID:14718172
- UPA2 (putative methyltransferase): null, heterozygous diploid, systematic mutation set PMID:14718172
- MND2 (Mnd2p): null, heterozygous diploid, systematic mutation set PMID:14718172
- GPP1 (glycerol-1-phosphatase GPP1): null, heterozygous diploid, systematic mutation set PMID:14718172
- VMA3 (H(+)-transporting V0 sector ATPase subunit c): null, heterozygous diploid, systematic mutation set PMID:14718172
- CMK1 (calmodulin-dependent protein kinase CMK1): null, heterozygous diploid, systematic mutation set PMID:14718172
- YGR111W (uncharacterized protein): null, heterozygous diploid, systematic mutation set PMID:14718172
- YMR155W (uncharacterized protein): null, heterozygous diploid, systematic mutation set PMID:14718172
- YOR292C (uncharacterized protein): null, heterozygous diploid, systematic mutation set PMID:14718172
- RGI2 (Rgi2p): null, heterozygous diploid, systematic mutation set PMID:14718172
- OAR1 (3-oxoacyl-): null, heterozygous diploid, systematic mutation set PMID:14718172
- KGD2 (dihydrolipoyl transsuccinylase): null, heterozygous diploid, systematic mutation set PMID:14718172
- XDJ1 (Xdj1p): null, heterozygous diploid, systematic mutation set PMID:14718172
- MUP1 (Mup1p): null, heterozygous diploid, systematic mutation set PMID:14718172
- BIK1 (Bik1p): null, heterozygous diploid, systematic mutation set PMID:14718172
- DGA1 (diacylglycerol O-acyltransferase): null, heterozygous diploid, systematic mutation set PMID:14718172

Phenotype: resistance to chemicals: decreased (metoclopramide)
Parent terms: is a resistance to chemicals: decreased
